Organism: Sus scrofa
Source: Gene Ontology annotations
Aspect: biological process
Evidence codes: IEA electronic annotation

Genes annotated directly (1):
- ZFYVE27 (zinc finger FYVE-type containing 27): involved in, IEA

Further genes annotated to more specific terms (5):
- STX17 (syntaxin 17)
- SNAP29 (synaptosome associated protein 29)
- VAMP8 (vesicle associated membrane protein 8)
- ATG14 (autophagy related 14)
- ATP2A2 (ATPase sarcoplasmic/endoplasmic reticulum Ca2+ transporting 2)

GO term: organelle localization by membrane tethering
The process by which an organelle membrane interacts with another membrane via molecular tethers that physically bridge the two membranes and attach them to each other.
Identifier: GO:0140056
Parent terms: is a membrane docking; is a organelle localization
Child terms with annotated genes: autophagosome membrane docking (5)
